FBXO8
Homo sapiens, miEAA, miRTarBase mature

microRNAs (15):
hsa-miR-548g-5p hsa-miR-548aj-5p hsa-miR-19b-3p hsa-miR-1251-3p hsa-miR-548aw hsa-miR-19a-3p hsa-miR-2113 hsa-miR-1468-3p hsa-miR-6728-3p hsa-miR-424-3p hsa-miR-375-3p hsa-miR-548f-5p hsa-miR-548x-5p hsa-miR-3194-3p hsa-miR-223-5p
